Factor: dsf (dissatisfaction)
Species: Drosophila melanogaster
Database: GTRD 18.06
Method: at least one ChIP-seq meta-cluster of the factor in the promoter, -1000 to +100 bp from the transcription start site

Bound genes (190):
Act5C Adck1 alphaCOP Apoltp Aptx aralar1 Arl1 Art3 aru asRNA:CR43257 asRNA:CR44512 Atg17 ATPsynbeta B4 bark Best2 Boot Brf brm CenG1A CG10602 CG10802 CG10804 CG10962 CG1105
CG11076 CG11309 CG1275 CG13016 CG13018 CG13390 CG13501 CG13896 CG13919 CG13933 CG14100 CG14965 CG15390 CG1607 CG17294 CG1792 CG17982 CG18549 CG1965 CG2921 CG2930 CG2993 CG3009 CG30373 CG32115
CG32512 CG33116 CG33514 CG34195 CG34316 CG3437 CG3552 CG3609 CG42699 CG43295 CG5098 CG5335 CG5439 CG5757 CG7006 CG7099 CG7379 CG7632 CG7806 CG7810 CG8320 CG8620 CG9471 CG9586 CG9815
Chro Cip4 CkIalpha Claspin cm corn Cyp6u1 dsd eIF2Bbeta Elp5 Eno Ent2 ex FBgn0036999 FBgn0086031 FBgn0259704 FBgn0259705 fkh Gapdh2 GlcT Gprk2 GstE13 Helz HmgZ Hrd3
Hsp27 Hsp83 Ing5 Ino80 IntS9 Jwa kuz l(1)G0320 l(2)37Bb lncRNA:CR31044 lncRNA:CR42794 lncRNA:CR43126 lncRNA:CR44895 lncRNA:CR45643 lncRNA:CR45668 lncRNA:CR46102 Lon Lpin Lrrk Mal-A5 MAPk-Ak2 MFS10 mlt Mnat9 mRpS10
mRpS23 mRpS6 mts Nct nebu Ns2 Nuak Nup37 PAPLA1 Pex11ab ph-p Phs Pi3K92E PIG-F PNPase pod1 PolD2 Polr2F POSH Prx2 Ptpmeg2 PTPMT1 Rack1 Rbsn-5 Reg-5
Rme-8 Rnp4F RpL17 Rpn3 RpS27 RpS28b Rrp40 Rs1 Sc2 sds22 Sfmbt sgll shep sloth1 sloth2 snoRNA:Me28S-A982a snoRNA:Me28S-G3255a snoRNA:Or-aca5 snoRNA:Psi28S-1232 snoRNA:Psi28S-2949 sp3 Ssl1 swa t-cup tai
Tango2 Tina-1 Toll-7 Trmt6 Trp1 tth Tusp Ubi-p63E Ufsp1 Ugalt Uhg4 Unr X11L Xe7 yin
